Organism: Homo sapiens
Source: miEAA, MNDR precursor

microRNAs (5):
hsa-mir-181a-1 hsa-mir-181a-2 hsa-mir-181b-2 hsa-mir-181b-1 hsa-mir-181c

microRNA set: Porcine reproductive and respiratory syndrome virus
